# Plummer-Vinson Syndrome

Organism: Rattus norvegicus
Source: Rat Genome Database disease ontology annotations
Evidence codes: ISO sequence orthology

A syndrome of DYSPHAGIA with IRON-DEFICIENCY ANEMIA that is due to congenital anomalies in the ESOPHAGUS (such as cervical esophageal webs). It is known as Patterson-Kelly syndrome in the United Kingdom.

Genes annotated directly (1):
- Rbbp8 (RB binding protein 8, endonuclease): ISO from ClinVar PMID:25741868

Identifier: DOID:9004304
Synonyms: Kelly's syndrome; Kellys Syndrome; Kelly Syndrome; Patterson's Syndrome; Patterson Brown Kelly Syndrome; Patterson Kelly Syndrome
Parent terms: is a syndrome; is a dyskinesia of esophagus
